Organism: Homo sapiens
Source: GenCC gene-disease validity submissions

Genes (1):
- ADD3 (adducin 3): limited (autosomal recessive, Ambry Genetics); strong (autosomal recessive, Labcorp Genetics (formerly Invitae)) PMID:23836506 PMID:28492530; strong (autosomal recessive, PanelApp Australia) PMID:23836506 PMID:29768408

Disease: cerebral palsy, spastic quadriplegic, 3
Identifier: MONDO:0014862
